Organism: Homo sapiens
Source: Harmonizome dataset DrugBank Drug Targets
Set type: drug
Association: protein-drug associations by manual literature curation
Measurement: association by literature curation

Genes (9):
CYC1, UQCR10, UQCR11, UQCRB, UQCRC1, UQCRC2, UQCRFS1, UQCRH, UQCRQ

Gene list: METHYL (2Z)-2-(2-{[6-(2-CYANOPHENOXY)PYRIMIDIN-4-YL]OXY}PHENYL)-3-METHOXYACRYLATE
Link: http://www.drugbank.ca/drugs/DB07401
